Phenotype: Abnormal total T cell number
Species: Homo sapiens
Database: Human Phenotype Ontology gene annotations
Description: Abnormal increase or decrease of absolute number (either count per volume or proportion of total lymphocytes) of T cells or of a subset of T cells, commonly characterized as CD3+ lymphocytes, in the blood, compared to a reference range for a given sex and age-group. These may include both TCR alpha/beta and gamma/delta T cells.
Identifier: HP:0011839
Synonyms: Abnormal number of T cells; Abnormal T cell count; Abnormality of T cell number
Parent terms: is a Abnormal T cell morphology; is a Abnormal lymphocyte count
Child terms with annotated genes: Absent circulating T cells (4); Decreased total T cell number (55); Increased total T cell number (6)

Genes with this phenotype in their diseases (2):
- RAG1 (recombination activating 1): T-B-NK+  severe combined immunodeficiency due to complete RAG1/2 deficiency (ORPHA:331206, very frequent)
- RAG2 (recombination activating 2): T-B-NK+  severe combined immunodeficiency due to complete RAG1/2 deficiency (ORPHA:331206, very frequent)

Genes in whose patients this phenotype was looked for and not seen (18):
- BTK (Bruton tyrosine kinase): isolated growth hormone deficiency type III (OMIM:307200, 0/4)
- CBLB (Cbl proto-oncogene B): autoimmune disease, multisystem, infantile-onset, 3 (OMIM:620430, 0/3)
- CD19 (CD19 molecule): immunodeficiency, common variable, 2 (OMIM:240500, 0/5); immunodeficiency, common variable, 3 (OMIM:613493, 0/4)
- CD81 (CD81 molecule): immunodeficiency, common variable, 6 (OMIM:613496, 0/1)
- CR2 (complement C3d receptor 2): immunodeficiency, common variable, 2 (OMIM:240500, 0/5)
- DCLRE1C : Omenn syndrome (OMIM:603554, 0/1)
- ICOS (inducible T cell costimulator): immunodeficiency, common variable, 2 (OMIM:240500, 0/5); immunodeficiency, common variable, 1 (OMIM:607594, 0/4)
- IL21 (interleukin 21): IL21-related infantile inflammatory bowel disease (OMIM:615767, 0/1)
- IL2RG : combined T cell and B cell immunodeficiency (OMIM:312863, 0/1)
- IRAK4 (interleukin 1 receptor associated kinase 4): immunodeficiency 67 (OMIM:607676, 0/1)
- MAN2B2 (mannosidase alpha class 2B member 2): Congenital disorder of glycosylation, type 1EE (OMIM:621140, 0/1)
- MS4A1 (membrane spanning 4-domains A1): immunodeficiency, common variable, 5 (OMIM:613495, 0/1)
- RAG1 : Omenn syndrome (OMIM:603554, 0/1)
- RAG2 : Omenn syndrome (OMIM:603554, 0/1)
- SH2D1A (SH2 domain containing 1A): X-linked lymphoproliferative disease due to SH2D1A deficiency (OMIM:308240, 0/13)
- TNFRSF13B (TNF receptor superfamily member 13B): immunodeficiency, common variable, 2 (OMIM:240500, 0/5)
- TNFRSF13C (TNF receptor superfamily member 13C): immunodeficiency, common variable, 2 (OMIM:240500, 0/5); immunodeficiency, common variable, 4 (OMIM:613494, 0/2)
- XIAP (X-linked inhibitor of apoptosis): X-linked lymphoproliferative disease due to SH2D1A deficiency (OMIM:308240, 0/13)

Further genes annotated to more specific terms (60):
- IL7R (interleukin 7 receptor)
- IKBKG (inhibitor of nuclear factor kappa B kinase regulatory subunit gamma)
- CD3G (CD3 gamma subunit of T-cell receptor complex)
- TBX2 (T-box transcription factor 2)
- UNC119 (unc-119 lipid binding chaperone)
- DMRT2 (doublesex and mab-3 related transcription factor 2)
- CD3D (CD3 delta subunit of T-cell receptor complex)
- COPG1 (coat protein complex I subunit gamma 1)
- STAT1 (signal transducer and activator of transcription 1)
- IKZF2 (IKAROS family zinc finger 2)
- DCLRE1C (DNA cross-link repair 1C)
- ATM (ATM serine/threonine kinase)
- EPG5 (ectopic P-granules 5 autophagy tethering factor)
- SP110 (SP110 nuclear body protein)
- LYN (LYN proto-oncogene, Src family tyrosine kinase)
- NFKBIA (NFKB inhibitor alpha)
- DOCK8 (dedicator of cytokinesis 8)
- EXTL3 (exostosin like glycosyltransferase 3)
- ACP5 (acid phosphatase 5, tartrate resistant)
- RAC2 (Rac family small GTPase 2)
- RFX5 (regulatory factor X5)
- POLD3 (DNA polymerase delta 3, accessory subunit)
- JAK3 (Janus kinase 3)
- CD247 (CD247 molecule)
- BCL11B (BCL11 transcription factor B)
- AK2 (adenylate kinase 2)
- SYK (spleen associated tyrosine kinase)
- DOCK2 (dedicator of cytokinesis 2)
- IL2RG (interleukin 2 receptor subunit gamma)
- PIK3CD (phosphatidylinositol-4,5-bisphosphate 3-kinase catalytic subunit delta)
- MCM10 (minichromosome maintenance 10 replication initiation factor)
- CIITA (class II major histocompatibility complex transactivator)
- RECQL4 (RecQ like helicase 4)
- IL2RA (interleukin 2 receptor subunit alpha)
- PGM3 (phosphoglucomutase 3)
- IRF1 (interferon regulatory factor 1)
- CD3E (CD3 epsilon subunit of T-cell receptor complex)
- NHEJ1 (non-homologous end joining factor 1)
- PRKDC (protein kinase, DNA-activated, catalytic subunit)
- RFXANK (regulatory factor X associated ankyrin containing protein)
- RNF31 (ring finger protein 31)
- HLA-DRB1 (major histocompatibility complex, class II, DR beta 1)
- RIPK1 (receptor interacting serine/threonine kinase 1)
- ITPR3 (inositol 1,4,5-trisphosphate receptor type 3)
- ADA (adenosine deaminase)
- TOM1 (target of myb1 membrane trafficking protein)
- COPZ1 (coat protein complex I subunit zeta 1)
- FOXN1 (forkhead box N1)
- MAP3K14 (mitogen-activated protein kinase kinase kinase 14)
- PTCRA (pre T cell antigen receptor alpha)
- FCHO1 (FCH and mu domain containing endocytic adaptor 1)
- PNP (purine nucleoside phosphorylase)
- BTNL2 (butyrophilin like 2)
- LAT (linker for activation of T cells)
- NBN (nibrin)
- PTPRC (protein tyrosine phosphatase receptor type C)
- STAT5B (signal transducer and activator of transcription 5B)
- IL7 (interleukin 7)
- RFXAP (regulatory factor X associated protein)
- DNMT3B (DNA methyltransferase 3 beta)
